Gene list: EIF2AK4
Species: Homo sapiens
Database: Harmonizome dataset KEA Substrates of Kinases
Description: eukaryotic translation initiation factor 2 alpha kinase 4. This gene encodes a member of a family of kinases that phosphorylate the alpha subunit of eukaryotic translation initiation factor-2 (EIF2), resulting in the downregulaton of protein synthesis. The encoded protein responds to amino acid deprivation by binding uncharged transfer RNAs. It may also be activated by glucose deprivation and viral infection. Mutations in this gene have been found in individuals suffering from autosomal recessive pulmonary venoocclusive-disease-2. [provided by RefSeq, Mar 2014] (NCBI Entrez Gene Database, 440275)
Link: http://www.ncbi.nlm.nih.gov/gene/440275
Set type: kinase
Association: substrate-kinase associations from low-throughput or high-throughput phosphoproteomics data
Measurement: association by data aggregation

Genes (3):
MARS1, EIF2S1, EIF2AK4
